Compound: REMIFENTANIL HYDROCHLORIDE
Species: Homo sapiens
Database: DGIdb

Targets (6):
- CACNA2D2 (calcium voltage-gated channel auxiliary subunit alpha2delta 2): PharmGKB
- OPRM1 (opioid receptor mu 1): agonist; ChEMBL, PharmGKB, TEND, TdgClinicalTrial
- OPN4 (opsin 4): TTD
- SLC9A9 (solute carrier family 9 member A9): PharmGKB
- COMT (catechol-O-methyltransferase): PharmGKB
- PGAP6 (post-GPI attachment to proteins 6): PharmGKB
